microRNA set: ZNF618
Species: Homo sapiens
Database: miEAA, miRTarBase mature

microRNAs (22):
- hsa-miR-10a-5p
- hsa-miR-122-5p
- hsa-miR-1224-3p
- hsa-miR-122b-3p
- hsa-miR-1260a
- hsa-miR-1260b
- hsa-miR-193b-3p
- hsa-miR-19a-3p
- hsa-miR-19b-3p
- hsa-miR-21-3p
- hsa-miR-210-3p
- hsa-miR-27a-3p
- hsa-miR-27b-3p
- hsa-miR-3926
- hsa-miR-513a-5p
- hsa-miR-518a-5p
- hsa-miR-527
- hsa-miR-548s
- hsa-miR-574-5p
- hsa-miR-6867-5p
- hsa-miR-760
- hsa-miR-942-3p
